Disease: Pouchitis
Species: Homo sapiens
Database: DisGeNET, all sources
UMLS: C0376620
Class: Disease or Syndrome

Score below 0.1, mostly text-mined (38):
- TNF (tumor necrosis factor)
- NOD2 (nucleotide binding oligomerization domain containing 2)
- IL1B (interleukin 1 beta)
- IL1RN (interleukin 1 receptor antagonist)
- TNFSF15 (TNF superfamily member 15)
- CRP (C-reactive protein)
- CXCL8 (C-X-C motif chemokine ligand 8)
- IL10 (interleukin 10)
- TLR4 (toll like receptor 4)
- CD14 (CD14 molecule)
- CD40 (CD40 molecule)
- DEFB1 (defensin beta 1)
- ESR1 (estrogen receptor 1)
- FCGR2A (Fc gamma receptor IIa)
- HMOX1 (heme oxygenase 1)
- LTB (lymphotoxin beta)
- MMP1 (matrix metallopeptidase 1)
- NOS2 (nitric oxide synthase 2)
- ABCB1 (ATP binding cassette subfamily B member 1)
- PTGER4 (prostaglandin E receptor 4)
- PTGS2 (prostaglandin-endoperoxide synthase 2)
- S100A9 (S100 calcium binding protein A9)
- TLR2 (toll like receptor 2)
- TLR3 (toll like receptor 3)
- TLR5 (toll like receptor 5)
- NR1I2 (nuclear receptor subfamily 1 group I member 2)
- JTB (jumping translocation breakpoint)
- IRAK3 (interleukin 1 receptor associated kinase 3)
- IL17RA (interleukin 17 receptor A)
- PART1 (prostate androgen-regulated transcript 1)
- ACAD8 (acyl-CoA dehydrogenase family member 8)
- TLR9 (toll like receptor 9)
- ITLN1 (intelectin 1)
- EGLN2 (egl-9 family hypoxia inducible factor 2)
- MTFMT (mitochondrial methionyl-tRNA formyltransferase)
- UHMK1 (U2AF homology motif kinase 1)
- MIR192 (microRNA 192)
- RAB4B-EGLN2 (RAB4B-EGLN2 readthrough (NMD candidate))
